Organism: Mus musculus
Source: Alliance of Genome Resources disease annotations
Evidence codes: IEA electronic annotation

Associated genes (1):
- Ncf4 (neutrophil cytosolic factor 4): implicated via orthology, IEA based on NCF4 (Hsa)

Disease: autosomal recessive chronic granulomatous disease 3
A chronic granulomatous disease characterized by that autosomal recessive inheritance has material basis in mutation in the NCF4 gene on chromosome 22q12.
Identifier: DOID:0070194
Synonyms: autosomal recessive CGD, cytochrome B-positive, type III; autosomal recessive chronic granulomatous disease cytochrome b-positive type III; CDG3; CGD3; chronic granulomatous disease, due to NCF4 deficiency; GRANULOMATOUS DISEASE, CHRONIC, AUTOSOMAL RECESSIVE, CYTOCHROME B-POSITIVE, TYPE 3
Parent terms: is a autosomal recessive disease; is a chronic granulomatous disease
